GO term: DNA damage sensor activity
Species: Macaca mulatta
Database: Gene Ontology annotations
Description: A molecule that recognises toxic DNA structures, for example, double-strand breaks or collapsed replication forks, and initiates a signaling response.
Identifier: GO:0140612
Synonyms: DNA damage sensing activity
Parent terms: is a molecular sensor activity
Child terms with annotated genes: ATP-dependent DNA damage sensor activity (16)
Aspect: molecular function
Evidence codes: IBA biological aspect of ancestor; IEA electronic annotation

Genes annotated directly (4):
- AUNIP (aurora kinase A and ninein interacting protein): enables, IBA; IEA
- RAD23B (RAD23 homolog B, nucleotide excision repair protein): enables, IEA
- SIRT6 (sirtuin 6): enables, IEA
- XPC (XPC complex subunit, DNA damage recognition and repair factor): enables, IEA; IBA

Further genes annotated to more specific terms (16):
ERCC6, MLH1, MLH3, MSH2, MSH3, MSH4, MSH5, MSH6, PMS1, PMS2, RAD51, RAD51B, RAD51C, RAD51D, XRCC2, XRCC3
